Organism: Caenorhabditis elegans
Source: Gene Ontology annotations
Aspect: cellular component
Evidence codes: EXP inferred from experiment; IBA biological aspect of ancestor; IDA direct assay; IEA electronic annotation; IMP mutant phenotype; ISS sequence or structural similarity

Genes annotated directly (20):
- pat-2 (Integrin alpha pat-2): is active in, IBA | located in, IDA (part of apoptotic cell) PMID:22615577
- kal-1 (WAP-type 'four-disulfide core): is active in, IBA | located in, IDA PMID:11983919
- sdn-1 (Syndecan;putative syndecan): is active in, IBA | located in, IDA PMID:16677626; EXP PMID:25344071; IEA
- aat-9 (Amino acid transporter): located in, IDA PMID:15364921
- lon-2 (LONg): is active in, IBA | located in, IDA PMID:17240342
- mab-20 (Semaphorin-2A): located in, IDA PMID:10648234
- lect-2 (Leukocyte cell-derived chemotaxin-2 homolog): located in, IDA PMID:27451901; IEA
- aqp-5 (AQuaPorin or aquaglyceroporin related): located in, IDA PMID:17229810
- zmp-1 (Matrix metalloproteinase-A): located in, IDA PMID:15960981
- eat-20 (Abnormal pharyngeal pumping eat-20): located in, IDA PMID:10655217
- nep-2 (Neprilysin-2): located in, IMP (part of neuron; part of muscle cell) PMID:20929849
- pat-3 (Integrin beta pat-3): is active in, IBA | located in, IDA (part of apoptotic cell) PMID:22615577; IDA PMID:7744961
- ced-1: located in, IDA PMID:11163239
- glr-1 (Glutamate receptor 1): located in, IDA (part of neuron) PMID:24356955
- phb-2 (Mitochondrial prohibitin complex protein 2): located in, ISS
- sul-1 (Putative extracellular sulfatase Sulf-1 homolog): is active in, IBA | located in, IEA
- ttr-52 (Transthyretin-like protein 52): located in, IDA PMID:20526330; IEA
- plx-2 (Plexin-2): located in, IDA PMID:17507686
- spe-9 (Sperm transmembrane protein 9): located in, IDA PMID:15282160
- aqp-8 (Aquaporin-9): located in, IDA PMID:17229810

Genes annotated directly: is active in, IBA (6):
- C14B9.2 (putative protein disulfide-isomerase A4)
- C03H12.1 (PITH domain-containing protein;Thioredoxin domain-containing protein)
- ina-1 (Integrin alpha ina-1)
- gpn-1 (GlyPicaN)
- casy-1 (Calsyntenin C-terminal domain-containing protein;Secreted calsyntenin-1)
- nlg-1 (Carboxylesterase type B domain-containing protein;Neuroligin-1)

Genes annotated directly: located in, IEA (64):
- C27D9.2 (TransThyretin-Related family domain)
- F26G1.11 (TransThyretin-Related family domain)
- F26G1.3 (uncharacterized protein)
- F38A5.22 (TransThyretin-Related family domain)
- nlp-4 (Transthyretin-like family protein)
- ttr-1 (Transthyretin-like protein 1)
- ttr-10 (Transthyretin-like family protein)
- ttr-11 (Transthyretin-like family protein)
- ttr-12 (TransThyretin-Related family domain)
- ttr-13 (Transthyretin-like family-containing protein)
- ttr-14 (Transthyretin-like family protein)
- ttr-15 (Transthyretin-like protein 15)
- ttr-16 (Transthyretin-like protein 16)
- ttr-17 (Transthyretin-like family protein)
- ttr-18 (Transthyretin-like family protein)
- ttr-19 (Transthyretin-like family protein)
- ttr-2 (Transthyretin-like protein 2)
- ttr-20 (Transthyretin-like family protein)
- ttr-21 (Transthyretin-like family protein)
- ttr-22 (Transthyretin-like family protein)
- ttr-23 (TransThyretin-Related family domain)
- ttr-24 (DUF4150 domain-containing protein;TransThyretin-Related family domain)
- ttr-25 (TransThyretin-Related family domain)
- ttr-26 (Transthyretin-like family protein)
- ttr-27 (Transthyretin-like family protein)
- ttr-28 (Transthyretin-like family protein)
- ttr-29 (Transthyretin-like family protein)
- ttr-3 (Transthyretin-like protein 3)
- ttr-30 (TransThyretin-Related family domain)
- ttr-31 (Transthyretin-like family protein)
- ttr-32 (Transthyretin-like family protein)
- ttr-33 (Transthyretin-like protein 33)
- ttr-34 (TransThyretin-Related family domain)
- ttr-35 (Transthyretin-like family protein)
- ttr-36 (Transthyretin-like family protein)
- ttr-37 (Transthyretin-like family protein)
- ttr-38 (TransThyretin-Related family domain)
- ttr-39 (Transthyretin-like family protein)
- ttr-40 (Transthyretin-like family protein)
- ttr-41 (Transthyretin-like family protein)
- ttr-43 (Transthyretin-like family protein)
- ttr-44 (Transthyretin-like family protein)
- ttr-45 (Transthyretin-like family protein)
- ttr-46 (Transthyretin-like protein 46)
- ttr-47 (Transthyretin-like family protein)
- ttr-48 (Transthyretin-like family protein)
- ttr-49 (Transthyretin-like family protein)
- ttr-5 (Transthyretin-like protein 5)
- ttr-50 (Transthyretin-like family protein)
- ttr-51 (Transthyretin-like family protein)
- ttr-53 (Transthyretin-like family protein)
- ttr-54 (Transthyretin-like family protein)
- ttr-55 (Transthyretin-like family protein)
- ttr-56 (TransThyretin-Related family domain)
- ttr-58 (Transthyretin-like family protein)
- ttr-59 (Transthyretin-like family protein)
- ttr-6 (Transthyretin-like family protein)
- ttr-7 (Transthyretin-like family protein)
- ttr-8 (Transthyretin-like family protein)
- ttr-9 (TransThyretin-Related family domain)
- wrt-1 (Warthog protein 1 N-product)
- wrt-4 (Warthog protein 4 N-product)
- wrt-6 (Warthog protein 6 N-product)
- wrt-8 (Warthog protein 8 N-product)

Further genes annotated to more specific terms (25):
let-653 clec-202 clec-224 clec-219 clec-196 T14B4.3 clec-87 asp-1 clec-91 clec-184 vha-20 clec-150 clec-266 clec-86 clec-88 F52E1.2 clec-199 clec-45 clec-47 Y38H6C.8 clec-149 clec-1 gfrl-1 clec-204 adah-1

GO term: cell surface
The external part of the cell wall and/or plasma membrane.
Identifier: GO:0009986
Synonyms: cell associated; cell bound
Parent terms: is a cellular anatomical structure
Child terms with annotated genes: external side of plasma membrane (25)
